PMC3910540-725780.f1.xlsx-Table S6-Human Orthologs Of The Genes In The Core Module And The Genes In The MYC-centered Module In ES Cells Kim Woo Et Al 2010 MYC
Homo sapiens, Enrichr library Rummagene transcription factors

Study: PMC3910540
Set type: gene sets mined from supplementary tables of open-access papers
Resource: https://rummagene.com/

Genes (79):
- PLSCR1 (phospholipid scramblase 1)
- AGTRAP (angiotensin II receptor associated protein)
- MLLT6 (MLLT6, PHD finger containing)
- TBL1XR1 (TBL1X/Y related 1)
- SOX13 (SRY-box transcription factor 13)
- NANOG (Nanog homeobox)
- GPA33 (glycoprotein A33)
- UCK2 (uridine-cytidine kinase 2)
- PPP1R15B (protein phosphatase 1 regulatory subunit 15B)
- RPS19 (ribosomal protein S19)
- SULF2 (sulfatase 2)
- CD38 (CD38 molecule)
- SFRP1 (secreted frizzled related protein 1)
- TBC1D13 (TBC1 domain family member 13)
- LEFTY2 (left-right determination factor 2)
- RBM14 (RNA binding motif protein 14)
- DYRK3 (dual specificity tyrosine phosphorylation regulated kinase 3)
- ANP32CP (acidic nuclear phosphoprotein 32 family member C, pseudogene)
- CASQ2 (calsequestrin 2)
- RBM14-RBM4 (RBM14-RBM4 readthrough)
- NODAL (nodal growth differentiation factor)
- NANOGP8 (Nanog homeobox retrogene P8)
- KLF2 (KLF transcription factor 2)
- LRRC2 (leucine rich repeat containing 2)
- GJB3 (gap junction protein beta 3)
- SOCS3 (suppressor of cytokine signaling 3)
- CRMP1 (collapsin response mediator protein 1)
- ANP32A (acidic nuclear phosphoprotein 32 family member A)
- KIFC3 (kinesin family member C3)
- ASXL1 (ASXL transcriptional regulator 1)
- ZIC5 (Zic family zinc finger 5)
- CAMK2N1 (calcium/calmodulin dependent protein kinase II inhibitor 1)
- FN1 (fibronectin 1)
- CHD9 (chromodomain helicase DNA binding protein 9)
- ZFP36L1 (ZFP36 like 1 zinc finger CCCH-type)
- PHC1 (polyhomeotic homolog 1)
- MYCN (MYCN proto-oncogene, bHLH transcription factor)
- RBBP5 (RB binding protein 5, histone lysine methyltransferase complex subunit)
- IFITM3 (interferon induced transmembrane protein 3)
- ZIC2 (Zic family zinc finger 2)
- SLC20A1 (solute carrier family 20 member 1)
- FBXO15 (F-box protein 15)
- SOCS2 (suppressor of cytokine signaling 2)
- IL6ST (interleukin 6 cytokine family signal transducer)
- NANOGP1 (Nanog homeobox pseudogene 1)
- RARG (retinoic acid receptor gamma)
- CMKLR2 (chemerin chemokine-like receptor 2)
- TRIB3 (tribbles pseudokinase 3)
- SOX2 (SRY-box transcription factor 2)
- DST (dystonin)
- UPP1 (uridine phosphorylase 1)
- ITGA9 (integrin subunit alpha 9)
- CBX7 (chromobox 7)
- JAM2 (junctional adhesion molecule 2)
- HOXB13 (homeobox B13)
- COBL (cordon-bleu WH2 repeat protein)
- DLL1 (delta like canonical Notch ligand 1)
- CBX1 (chromobox 1)
- IFITM2 (interferon induced transmembrane protein 2)
- POU5F1B (POU class 5 homeobox 1B)
- SPRY2 (sprouty RTK signaling antagonist 2)
- PIPOX (pipecolic acid and sarcosine oxidase)
- TCEA3 (transcription elongation factor A3)
- PGAP6 (post-GPI attachment to proteins 6)
- POU5F1 (POU class 5 homeobox 1)
- ZFP42 (ZFP42 zinc finger protein)
- MSH6 (mutS homolog 6)
- TPD52 (tumor protein D52)
- RHOF (ras homolog family member F, filopodia associated)
- REST (RE1 silencing transcription factor)
- MYBL2 (MYB proto-oncogene like 2)
- TCF3 (transcription factor 3)
- KLF9 (KLF transcription factor 9)
- MAP4K4 (mitogen-activated protein kinase kinase kinase kinase 4)
- TRIM25 (tripartite motif containing 25)
- EVX1 (even-skipped homeobox 1)
- GJA1 (gap junction protein alpha 1)
- NFKBIA (NFKB inhibitor alpha)
- LRIF1 (ligand dependent nuclear receptor interacting factor 1)
